apparatus
Homo sapiens, Harmonizome dataset GeneRIF Biological Term Annotations

Set type: biological term
Association: gene-biological term associations from literature-supported statements describing functions of genes
Measurement: association by literature curation

Genes (197):
ABCA12 ABCB6 ADAM19 AKAP9 ANPEP APIP APOB AR ATF6 ATF7IP ATP2C1 ATP6AP2 ATP7A AUNIP AURKA BACE1 BCAP31 BET1 BMP15 BRAF CAPN1 CAPN2 CD14 CDC25C CDC42
CDK1 CENPT CENPW CERT1 CHGA CHODL CHST2 CKAP5 CLIC5 CLTC CMTM2 COG1 COL11A1 COL11A2 COPS5 COPZ1 COPZ2 CPEB1 CREB1 CSNK2A1 CSNK2A2 CSNK2B CST3 CTCF DPP4
DYNC1H1 EIF4E ERP29 F2RL1 FKBP5 FLT1 FOXN1 GBF1 GBP5 GDF9 GJA1 GLG1 GMDS GNAI3 GOLGA2 GOLGA3 GOLGA5 GOLM1 GOLPH3 GORASP1 GORASP2 GPSM2 HAVCR1 HCK HDAC6
HID1 HNRNPK HOOK2 HPCA HPSE HRAS IGF1 INPP5B ITGA2B ITGA3 KCNJ11 KCNMA1 KDELR1 KIT KLK13 LATS1 LCK LMAN1 LMOD1 LRRK2 LY96 MAP4K2 MAPK14 MAPT MEST
MGAT5B MICA MMD MMD2 MON1A MTOR MUC16 MYO6 MYPN NDFIP2 NDUFS4 NET1 NEWENTRY NGDN NMNAT2 NRAS NTRK1 NUCB2 NUMA1 OCRL OPTN OSBP PAQR3 PARN PDCD10
PDIA2 PITPNM1 PLEKHG4 PLK1 PLP1 POLG PPM1L PRKAA1 PSIP1 PSKH1 PTGS1 PTTG1 QPCT QSOX1 RAB22A RAB30 RAB6A RAD17 RAF1 RHO RHOBTB2 RHOT1 RHOT2 RINT1 RLN2
RNF24 SGMS1 SGMS2 SGPP1 SLC2A1 SLC2A3 SLC30A5 SLC35A1 SLC35A2 SLC35A3 SLC35C1 SLC39A7 SLC6A3 SOD1 SORT1 SP1 SPAG16 SPATA16 SRC SREBF1 SREBF2 STK25 STMN2 STMN3 STX5
SURF4 SYMPK TACC3 TEFM TENT2 TERC TERT TGFB1 TLR4 TNKS TP73 TPX2 TRAPPC3 TRIP11 TRPV1 UACA VAPB YIF1A YIPF3 YIPF5 YWHAZ ZDHHC2
